Organism: Homo sapiens
Source: DSigDB
Evidence: approved drug, ChEMBL activity

Targets (1):
- NPSR1 (neuropeptide S receptor 1): Potency 15848.9 nM

Compound: misoprostol
